Factor: Cebpg (CCAAT/enhancer binding protein gamma)
Organism: Mus musculus
Source: ChIP-Atlas target genes
Method: ChIP-seq peaks within 1 kb of the transcription start site, averaged over public experiments; at most 1,000 genes are listed

Genes ranked by mean peak score (215):
Arl14ep Slc7a11 Chac1 Slc3a2 Sars1 Psat1 Taf15 Gpt2 Aars1 Shmt2 Hspa9 Eif4ebp1 Nfe2l1 Klhl33 Pck2 Stk40 Eif3c Mthfd2 Soat2 Herpud1 H4c14 Vldlr Asns Arhgef2 Pdap1
Bud31 Ppp1r15b Acot2 Ptprf Yars1 S100pbp Trib3 Nupr1 Slc38a7 Clcn3 Gramd1b Got1 Eif1 Uqcrq Iars1 Pycr1 Knl1 Cars1 Gdf15 Dhrs7 Txndc12 Btf3l4 Fut1 Fgf21 Phyhd1
Ywhag Zfp385b Clic4 Aldh1l2 Atf3 Bcat1 Phf10 Oasl1 Tars1 Gtpbp2 Serpinf1 Trim66 Mars1 Pafah1b2 Niban1 Lmbrd1 Ppp2r5a Pnp Fdxr Krtcap2 H2aj Nars1 Kif21b Eprs1 Kifc1
Il1rl2 Rpia Ier2 Mthfr Clcn6 B4galnt2 Rbm39 Rhbdd1 Hax1 Rad23b Ptgs2 Rpl13a Iah1 Ran Rbm4 Cotl1 Kifc5b Adh7 Ttc9c Hnrnpul2 Lonp1 Cebpg Aldh18a1 Gpr153 Atg16l1
Bltp3a Cast Tnfaip6 Slc1a4 Wdr25 Wars1 Aff1 Ogfod1 Nudt21 Spata1 Gng5 Fbxo11 Asmt Zfp672 Sh3bp5l Abraxas1 Abhd11 Gars1 Sf3b2 Slc25a39 Slc38a2 Slc19a2 Mtus1 Atg10 Xpot
Inpp5b Chd2 Xbp1 Plekhh3 Igsf23 Ptpn12 Itgb7 Vars1 Slc9a9 Sltm Ddit3 Zbtb18 Taco1 Morf4l2 Nsun4 Ghitm Eps15 Ank2 Zbtb7b Slc7a3 Il13ra2 Rps29 Cyb5r1 Tomm6 Smarcad1
Prmt3 Zbtb38 Marchf6 Lsg1 Ss18l2 Nup35 Smim10l1 Pacsin2 Ruvbl2 Gys1 Cox6a2 Aqp9 Ubr2 Slc7a7 Hsd3b1 Crls1 Ppp1r10 Glipr2 Uvssa E030018B13Rik Fbln5 Ankmy1 Mbnl2 Creb5 Smarca2
Slc7a1 Slc45a4 Otub2 Myd88 Mib2 Hoxb9 Hmox1 Grb10 Cep120 Cass4 Capn10 Acaa1a Oxsm Lhfpl2 Tspyl4 Samd8 Armc5 Zfp696 Eif2s2 Slc6a9 Mideas Gtpbp4 Fam161a Cry2 Adm2
Snx33 Ssu72 Arhgap24 Dnaja3 Glrp1 Fam13b Vps54 Usp2 Csnk1g2 Cd2bp2 Stk25 Tbce Gm12258 Atf6 Il6
